Disease: Stiff-Person syndrome
Species: Caenorhabditis elegans
Database: Alliance of Genome Resources disease annotations
Description: A movement disease that is of unknown etiology characterized by progressive rigidity.
Identifier: DOID:13366
Synonyms: congenital stiff-man syndrome; congenital stiff-person syndrome; familial startle disease; hereditary hyperekplexia; Moersch Woltmann Syndrome; SPS
Parent terms: is a hyperekplexia; is a syndrome; is a spinal cord disease; is a autoimmune disease of the nervous system; is a movement disease
Evidence codes: IEA electronic annotation

Associated genes (4):
- dhs-28 (Ketoreductase domain-containing protein): implicated via orthology, IEA based on HSD17B4 (Hsa)
- maoc-1 (MaoC-like domain-containing protein): implicated via orthology, IEA based on HSD17B4 (Hsa)
- trak-1 (HAP1 N-terminal domain-containing protein): implicated via orthology, IEA based on Trak1 (Mmu)
- unc-25 (Glutamate decarboxylase;Glutamate decarboxylase 1): implicated via orthology, IEA based on Gad2 (Mmu)
